Ttyh1
Mus musculus, miEAA, miRTarBase mature

microRNAs (18):
mmu-miR-27b-3p, mmu-miR-3074-2-3p, mmu-miR-339-5p, mmu-miR-1195, mmu-miR-3089-5p, mmu-miR-297a-5p, mmu-miR-27a-3p, mmu-miR-669e-5p, mmu-miR-3065-5p, mmu-miR-431-5p, mmu-miR-1199-5p, mmu-miR-10a-5p, mmu-miR-181a-5p, mmu-miR-694, mmu-miR-673-5p, mmu-miR-706, mmu-miR-546, mmu-miR-10b-5p
